Relations of Homo sapiens NKAIN4 in curated interaction databases, through Pathway Commons

NKAIN4 interacts with CAV2 (BioGRID) [PMID 33961781]; ENDOD1 (BioGRID) [PMID 33961781]; MAL (IntAct/BioGRID) [PMID 32296183].